Organism: Mus musculus
Source: Mouse Genome Informatics, Mammalian Phenotype annotations of single-gene genotypes

Genes whose perturbation gives this phenotype (11):
- Apc (APC, WNT signaling pathway regulator): Apc<Min>/Apc<+> PMID:30374053; Apc<tm2.1Alew>/Apc<+> PMID:22009253
- Cav2 (caveolin 2): Cav2<tm1(KOMP)Mbp>/Cav2<tm1(KOMP)Mbp> PMID:25269481
- Cygb (cytoglobin): Cygb<tm1Nka>/Cygb<tm1Nka> PMID:21684245
- Gt(ROSA)26Sor (gene trap ROSA 26, Philippe Soriano): Gt(ROSA)26Sor<tm1.1(Loxl2)Acan>/Gt(ROSA)26Sor<tm1.1(Loxl2)Acan> PMID:25759215
- Idh2 (isocitrate dehydrogenase 2 (NADP+), mitochondrial): Idh2<tm1Jwpk>/Idh2<tm1Jwpk> PMID:24240089
- Ifng (interferon gamma): Ifng<tm1Ts>/Ifng<tm1Ts> PMID:9653090
- Itgb3bp (integrin beta 3 binding protein (beta3-endonexin)): Itgb3bp<tm1.1Tfw>/Itgb3bp<tm1.1Tfw> PMID:28795467
- Klhl22 (kelch-like 22): Klhl22<em1Cya>/Klhl22<em1Cya> PMID:33109719
- Loxl2 (lysyl oxidase-like 2): Loxl2<tm1.2Acan>/Loxl2<tm1.2Acan> PMID:25759215
- Mir21a (microRNA 21a): Mir21a<tm1Yoli>/Mir21a<tm1Yoli> PMID:21646541
- Saa (serum amyloid A cluster): Saa<em1.1Hiras>/Saa<em1.1Hiras> PMID:37620307

Further genes annotated to more specific terms (162):
Peak1, Braf, Icam1, Il6ra, Stat6, Lyst, Mgat5, Rras, Fgl1, Adgrl4, Lats1, Pld1, Jam3, Tom1l2, Il22ra2, Myct1, Atf2, E2f1, Adam9, Dock4, Cd248, Cd226, Cd1, Kif15, Antxr1,
Hdac11, Nr4a1, Mcm3, Ptp4a3, Tnfrsf10b, H19, Fut7, Ticam1, Mmp9, Rb1, Cd44, Gzma, Acot12, Paqr3, Smad3, Vegfd, Hmgn1, Ccdc80, Cdkn1a, Pgf, Sparc, H2ax, Cdkn2a, Postn, Tgm2,
Cd96, Cd160, Gpnmb, Ptger1, Hpcal1, Lepr, Anxa1, Ifnb1, Fos, Prf1, Il1a, Tmem219, Bub1b, Htatip2, Cst3, Hcst, Layn, Map3k8, Cd82, Mir122, Nbeal2, Fbxw7as1, Pdcd1lg2, B4galt3, Tsc1,
Il12rb2, Plcl1, Ifngr1, Rhoj, Mki67, Msi2, Muc1, Adamts12, Qpctl, Trim27, Ighg2c, Dnajc27, Atf3, Tpx2, Nrp1, Il1b, Prdx1, Arl6ip5, Itgal, Nf2, Tnfsf10, Fzr1, Lyg1, Gpr68, Tnk2,
Rnf19b, Gzmb, Ccr2, Fasl, S1pr2, Arhgap18, Ar, Mmrn2, Stag1, Il5ra, Fkbpl, Ccm2l, Jcad, Apobec3, Epha2, Klf10, Fbln5, Adam15, Stat1, Ppargc1a, Stard13, Skil, Igh, Sf1, Mmp2,
5730403I07Rik, Lep, Pdcd1, Hic1, Esm1, Itgb3, Msmb, Plk3, Trp53, Cybb, Id1, Hprt1, Lag3, Ace, Kit, A4gnt, Ralgds, Cxcr2, Cda, Pten, Ets2, Wdfy4, Il5, Ifnar1, Ptger2,
B3gnt6, Msh2, Sell, Stab2, Tnfrsf1a, Plg, Cxcl16, Plau, Arhgef4, Lrg1, Aggf1, Gpr4

Phenotype: abnormal tumor pathology
any changes associated with the chemistry, immunohistology, cellular alterations or environmental interactions of tumors compared to the expected state
Identifier: MP:0010639
Synonyms: abnormal tumour pathology; altered tumor pathology; altered tumour pathology
Parent terms: is a neoplasm
Child terms with annotated genes: abnormal metastatic potential (59); abnormal tumor morphology (122); tumor regression (5); abnormal tumor vascular morphology (29)
